Organism: Homo sapiens
Source: DisGeNET, all sources
Class: Finding

Score 0.1 to 0.3 (8):
- APP (amyloid beta precursor protein)
- PSEN1 (presenilin 1)
- PSEN2 (presenilin 2)
- SORL1 (sortilin related receptor 1)
- GNE (glucosamine (UDP-N-acetyl)-2-epimerase/N-acetylmannosamine kinase)
- ABCA7 (ATP binding cassette subfamily A member 7)
- TOMM40 (translocase of outer mitochondrial membrane 40)
- TREM2 (triggering receptor expressed on myeloid cells 2)

Disease: Deposits immunoreactive to beta-amyloid protein
UMLS: C1853934
